# HACE1

Organism: Homo sapiens
Source: miEAA, NPInter mature

microRNAs (47):
- hsa-miR-105-3p
- hsa-miR-106a-3p
- hsa-miR-106b-3p
- hsa-miR-1271-3p
- hsa-miR-135a-5p
- hsa-miR-135b-3p
- hsa-miR-155-3p
- hsa-miR-16-2-3p
- hsa-miR-17-3p
- hsa-miR-182-3p
- hsa-miR-195-3p
- hsa-miR-203a-3p
- hsa-miR-20a-3p
- hsa-miR-20b-3p
- hsa-miR-25-3p
- hsa-miR-27a-3p
- hsa-miR-27b-3p
- hsa-miR-299-3p
- hsa-miR-31-5p
- hsa-miR-3119
- hsa-miR-3128
- hsa-miR-3146
- hsa-miR-3163
- hsa-miR-3188
- hsa-miR-32-3p
- hsa-miR-338-3p
- hsa-miR-363-3p
- hsa-miR-367-3p
- hsa-miR-4305
- hsa-miR-4317
- hsa-miR-4318
- hsa-miR-450b-3p
- hsa-miR-513a-3p
- hsa-miR-519d-3p
- hsa-miR-526b-3p
- hsa-miR-548c-3p
- hsa-miR-548l
- hsa-miR-561-3p
- hsa-miR-590-3p
- hsa-miR-622
- hsa-miR-644a
- hsa-miR-656-3p
- hsa-miR-892a
- hsa-miR-92a-1-5p
- hsa-miR-92b-3p
- hsa-miR-93-3p
- hsa-miR-96-5p
